NAD transmembrane transporter activity
Bos taurus, Gene Ontology annotations

Enables the transfer of NAD from one side of a membrane to the other.

Identifier: GO:0051724
Synonyms: NAD (oxidized) transporter activity; NAD (reduced) transporter activity; NAD+ transporter activity; NADH transporter activity; nicotinamide adenine dinucleotide transmembrane transporter activity; oxidized NAD transporter activity
Parent terms: is a adenine nucleotide transmembrane transporter activity
Aspect: molecular function
Evidence codes: IBA biological aspect of ancestor

Genes annotated directly (1):
- SLC25A53 (solute carrier family 25 member 53): enables, IBA
